C-C chemokine binding
Xenopus tropicalis, Gene Ontology annotations

Binding to a C-C chemokine; C-C chemokines do not have an amino acid between the first two cysteines of the characteristic four-cysteine motif.

Identifier: GO:0019957
Parent terms: is a chemokine binding
Child terms with annotated genes: chemokine (C-C motif) ligand 19 binding (1); chemokine (C-C motif) ligand 21 binding (1)
Aspect: molecular function
Evidence codes: IBA biological aspect of ancestor

Genes annotated directly: enables, IBA (19):
- ccr9 (chemokine (C-C motif) receptor 9)
- gpr25 (G protein-coupled receptor 25)
- LOC101733812 (type-1 angiotensin II receptor)
- LOC100491716 (C-C chemokine receptor type 3)
- ccr10 (C-C chemokine receptor type 10)
- cxcr4 (C-X-C motif chemokine receptor 4)
- ccr3 (chemokine (C-C motif) receptor 3)
- agtr2 (angiotensin II receptor type 2)
- ccr8 (C-C chemokine receptor type 8)
- cxcr3 (C-X-C motif chemokine receptor 3)
- agtr1 (angiotensin II receptor type 1)
- aplnr (apelin receptor)
- cxcr5 (C-X-C motif chemokine receptor 5)
- rxfp4 (relaxin family peptide/INSL5 receptor 4)
- bdkrb2 (bradykinin receptor B2)
- cxcr2 (C-X-C motif chemokine receptor 2)
- ackr4 (atypical chemokine receptor 4)
- ccr6 (chemokine (C-C motif) receptor 6)
- ccr2 (chemokine (C-C motif) receptor 2)

Further genes annotated to more specific terms (1):
ccr7
